Organism: Rattus norvegicus
Source: miEAA, GO Annotations indirect mature

microRNAs (2):
rno-miR-1-3p, rno-miR-181a-5p

microRNA set: beta-tubulin binding (GO:0048487)
